# Anterior endoderm cells, Endoderm cells

Organism: Mus musculus
Source: singleCellBase
Tissue: Endoderm cells

Markers, PMID 33106598 (1):
Sox2

Papers: Single-cell patterning and axis characterization in the murine and human definitive endoderm
